# growth plate cartilage development

Organism: Rattus norvegicus
Source: Gene Ontology annotations
Aspect: biological process
Evidence codes: IEA electronic annotation; IEP expression pattern; ISO sequence orthology

The process whose specific outcome is the progression of the cartilage that will provide a scaffold for mineralization of endochondral bones as they elongate or grow.

Genes annotated directly (5):
- Col2a1 (collagen type II alpha 1 chain): involved in, IEP PMID:20591638
- Npr2 (natriuretic peptide receptor 2): involved in, ISO
- Rara (retinoic acid receptor, alpha): acts upstream of or within, ISO | involved in, IEA
- Rarb (retinoic acid receptor, beta): acts upstream of or within, ISO | involved in, IEA
- Rarg (retinoic acid receptor, gamma): acts upstream of or within, ISO | involved in, IEA

Genes annotated directly: acts upstream of or within, ISO (10):
Col9a1, Comp, Fosl2, Gusb, Ift80, Mmp13, Tgfbr2, Thbs1, Thbs3, Zmpste24

Further genes annotated to more specific terms (13):
- Atf2 (activating transcription factor 2)
- Cer1 (cerberus 1, DAN family BMP antagonist)
- Col27a1 (collagen type XXVII alpha 1 chain)
- Cst5 (cystatin D)
- Ctdspl2 (CTD small phosphatase like 2)
- Ext1 (exostosin glycosyltransferase 1)
- Matn1 (matrilin 1)
- Nppc (natriuretic peptide C)
- Poc1a (POC1 centriolar protein A)
- Sox9 (SRY-box transcription factor 9)
- Stc1 (stanniocalcin 1)
- Tlr4 (toll-like receptor 4)
- Tsku (tsukushi, small leucine rich proteoglycan)

Identifier: GO:0003417
Parent terms: is a cartilage development involved in endochondral bone morphogenesis; is a connective tissue development; part of endochondral bone growth
Child terms with annotated genes: growth plate cartilage chondrocyte differentiation (12); growth plate cartilage chondrocyte proliferation (3); growth plate cartilage morphogenesis (4)
